lymphoproliferative syndrome 2
Homo sapiens, GenCC gene-disease validity submissions

Identifier: MONDO:0014054

Genes (1):
- CD27 (CD27 molecule): moderate (autosomal recessive, Ambry Genetics); strong (autosomal recessive, Labcorp Genetics (formerly Invitae)) PMID:25843314; definitive (autosomal recessive, ClinGen) PMID:10444164 PMID:11062504
